Huh7 polyIC 1uM JQ1 12h
Homo sapiens, Enrichr library Enrichr Users Contributed Lists 2020

Set type: gene lists contributed by users
Resource: https://maayanlab.cloud/Enrichr

Down-regulated or lower (409):
ABCC2, ABCC3, ACOX2, ACSL5, ACY3, ADAR, ADM2, AKR1B10, AKR1B15, AKR1D1, ALPK2, ANGPTL3, ANKRD1, ANXA1, ANXA3, APOBEC3B, APOBEC3D, APOBEC3F, APOBEC3G, APOBEC3H, APOL6, ARHGDIB, ARHGEF16, ARL5B, ASGR1,
ATF3, ATP2B2, B4GALNT1, BAIAP2L2, BATF2, BCL3, BEND3, BIRC3, BRSK1, BST2, C1S, C2CD4A, C8A, CASP1, CASP4, CASP5, CASP7, CCL18, CCL20, CCL3, CCL3L1, CCL3L3, CCL4, CCL4L1, CCL4L2,
CCL5, CCR6, CD274, CD38, CD44, CD68, CEACAM1, CEACAM5, CEACAM6, CEACAM7, CEBPD, CFB, CIDEC, CLCF1, CLDN23, CMPK2, COL12A1, COQ3, CPA6, CPB2, CRB3, CREB5, CSF1, CXCL1, CXCL10,
CXCL11, CXCL16, CXCL2, CXCL3, CXCL9, CYP1B1, CYP26B1, CYP4F3, DACT2, DBNDD2, DCP1A, DDX60, DKK1, DRAM1, DTNA, DTX3L, DUSP5, EDN1, EIF2AK2, EMP3, ENPP2, EPSTI1, ETS2, ETV4, F13B,
FAM43A, FBXO6, FERMT1, FGF19, FHL2, FLOT1, FOXQ1, FZD4, GABRA2, GABRB1, GAS2, GBP1, GBP2, GBP3, GBP5, GCNT3, GDF15, GJA1, GLIPR1, GNB4, GPAM, GPNMB, GPR180, GPR37, GRIA3,
GTF3C6, GZMA, HABP2, HAMP, HERC6, HLA-DOB, HNF4G, HNMT, HP, HPR, HS3ST3A1, HS6ST2, HSPB8, ICAM1, ICAM2, IER3, IFI27, IFI27L1, IFI27L2, IFI35, IFI44, IFI44L, IFIH1, IFIT1, IFIT1B,
IFIT2, IFIT3, IFITM1, IFITM2, IFITM3, IFNB1, IFNGR2, IKBKE, IL12A, IL15, IL27RA, IL6, INHBE, IRF1, IRF9, IRX3, ISG15, ISG20, ITPRIP, ITPRIPL2, JUNB, KCTD15, KIAA1217, KIAA1671, KLF11,
KLF4, KLRC2, KLRC4, KRT17, KRT23, KYNU, LAD1, LAMP3, LGALS3BP, LOX, LOXL4, LRG1, LRRN3, LTB, LTBR, LYPD6B, LYSMD2, MAB21L2, MAFF, MAGOHB, MAL2, MAP3K8, MAPKAPK3, MARVELD3, MASP1,
MASTL, MBL2, MGST2, MIR302C, MLKL, MLLT11, MMACHC, MPZL2, MSI2, MX1, MX2, MXD1, MYD88, MYOF, NAGS, NAMPT, NAT8, NAT8B, NAV2, NAV3, NBN, NCF2, NCOA7, NDRG4, NEU4,
NFE2L3, NFIC, NFKB1, NFKBIA, NINJ2, NMI, NOSTRIN, NR1H4, NRG1, NSMAF, NT5E, NUAK2, OAS1, OAS2, OAS3, OASL, OGFR, OLR1, OTUD1, PAK1, PALMD, PAQR9, PARP10, PARP12, PARP14,
PARP8, PARP9, PBX2, PCDH7, PCDHB5, PDZK1, PDZK1P1, PHF11, PIGB, PIGC, PIK3AP1, PKD2L1, PLAC8, PLEKHA4, PLSCR1, PMAIP1, PNPT1, PON1, PPARG, PPM1K, PPP1R15A, PRKD2, PROM1, PRSS23, PSG1,
PSG3, PSG4, PSG6, PSG7, PSG8, PSG9, PSMB8, PSMB9, PTGER4, PTGS2, RAP1GAP, RASGRP3, RBCK1, RBM43, RCN1, RELB, RFX5, RIPK2, RND1, RSAD2, RTP4, S100A3, SAA4, SERPINA3, SERPINA7,
SFXN4, SH3TC1, SHISA5, SLC15A3, SLC17A2, SLC19A3, SLC1A3, SLC22A10, SLC22A25, SLC22A9, SLC25A18, SLC25A24, SLC25A28, SLC26A3, SLC2A6, SLC6A9, SLC7A1, SLCO2B1, SMARCD3, SNCAIP, SNTB1, SOCS1, SOCS2, SP100, SP110,
SP8, SPP1, SPRY1, SPRY2, SPRY4, ST6GAL1, ST7, STAT1, STAT2, STAT4, STC2, STX11, SYDE1, TAGLN, TAP1, TAP2, TAPBP, TDO2, TDRD7, TFPI, TGIF2, THBS1, TICAM1, TLR3, TM4SF1,
TM4SF4, TMC7, TMEM126A, TMEM140, TMEM144, TMEM62, TMEM86B, TNF, TNFAIP3, TNFRSF10A, TNFRSF10B, TNFRSF10C, TNFRSF10D, TNFRSF11B, TNFRSF1A, TNFRSF9, TNFSF10, TOMM40L, TPD52L1, TRIB3, TRIM14, TRIM21, TRIM25, TRIM31, TRIM38,
TRIM56, TRIM6, TRIM8, TRIP6, TRPM6, TSPAN8, TTC27, TXNDC15, TYRO3, UBA7, UBD, UBE2L6, UBXN8, UGT2B10, UGT2B11, UGT2B15, UGT2B17, UGT2B28, UGT2B4, UGT2B7, USP18, USP41P, VANGL2, VCAN, XAF1,
ZBTB20, ZC3HAV1, ZFP36, ZFP36L1, ZHX2, ZMYND8, ZNF532, ZNF618, ZNFX1
